NDST3 (Homo sapiens): relations recorded in curated interaction databases

NDST3 interacts with B3GAT3 (BioGRID) [PMID 33961781]; ESR2 (BioGRID) [PMID 29509190]; KCTD13 (BioGRID) [PMID 33961781]; LMF1 (BioGRID) [PMID 33961781]; NDST2 (BioGRID) [PMID 33961781]; NDST4 (BioGRID) [PMID 33961781]; PYGB (BioGRID) [PMID 33961781]; TUBB2B (BioGRID) [PMID 33961781].